# hsa-miR-323b-5p

Organism: Homo sapiens
Source: Enrichr library TargetScan microRNA 2017
Set type: predicted targets of a microRNA
Resource: http://www.targetscan.org/

Genes (1555):
AAGAB AAK1 AAR2 ABAT ABCA1 ABCB10 ABCC1 ABCC2 ABCC4 ABCG4 ABHD5 ABLIM1 ABLIM2 ABLIM3 ABTB3 ACAT1 ACOX3 ACSM6 ACVR1C ADAM12 ADAM22 ADAMTS15 ADAMTS17 ADAMTS2 ADAMTS3
ADAT2 ADCY1 ADCY7 ADM2 ADRA1A ADRA2C ADSS1 AFF2 AFF3 AFG2A AGER AGFG1 AGPAT4 AGPS AGXT2 AHR AIFM2 AIMP1 AK4 AKAP13 AKAP19 AKAP6 AKR1D1 AKR7L ALDH1B1
ALDH3B1 ALDH5A1 ALDH7A1 ALDH9A1 ALDOB ALG13 ALG2 ALG9 ALOX15B ALPK3 AMIGO2 AMMECR1 AMZ1 ANAPC13 ANGPT2 ANGPT4 ANKRD13C ANKRD18A ANKRD34C ANKRD50 ANTXR1 ANTXR2 AP3M2 AP5Z1 APBA1
API5 APOBEC3D APOBEC3F APOLD1 APOOL APPBP2 APTX AQP1 AQP10 AQP4 ARB2A ARF1 ARFGEF2 ARFRP1 ARHGAP12 ARHGAP26 ARHGAP29 ARHGAP31 ARHGAP6 ARHGEF33 ARHGEF35 ARHGEF38 ARHGEF39 ARHGEF9 ARID4A
ARL1 ARL10 ARL17A ARL6IP5 ARNT ARNT2 ARPC5 ARPP19 ARRDC3 ARSD ARSJ ASB13 ASB14 ASCC3 ATAD2B ATP11A ATP1B4 ATP5MC3 ATP6V1G1 ATP8A1 ATXN10 ATXN1L AXL B3GNT2 B3GNT6
B4GALT6 B4GALT7 BACE1 BAP1 BAZ2A BAZ2B BBS7 BCL11B BCL2 BCL2L11 BCL7A BCLAF3 BCO2 BDKRB2 BEND2 BICRAL BID BLMH BLTP3A BMP8B BMPR1A BOK BORCS8 BPGM BRD3
BRD8 BRINP2 BRPF3 BTAF1 BTN3A1 BTN3A2 BZW1 C10orf55 C10orf67 C10orf88 C11orf87 C14orf119 C15orf32 C17orf58 C17orf67 C19orf53 C1orf52 C1QTNF5 C1QTNF8 C22orf23 C22orf39 C5orf22 C5orf63 C6orf62 C8orf58
C9orf72 CA12 CABP4 CACNA1E CACNG1 CACNG2 CACNG8 CACUL1 CADM2 CALB1 CALCRL CALM1 CAMK2B CAPRIN1 CARD6 CASK CASP9 CAVIN1 CCBE1 CCDC140 CCDC144NL CCDC167 CCDC170 CCDC178 CCDC25
CCDC3 CCDC50 CCDC6 CCDC86 CCDC88A CCDC93 CCDC97 CCDC9B CCL3 CCL3L1 CCL3L3 CCN3 CCND2 CCNG2 CCNK CCSAP CCT5 CD151 CD244 CD274 CD300E CD53 CD59 CD84 CD93
CDC14B CDC20B CDC25A CDC42BPA CDC42BPB CDC42SE1 CDC50B CDH12 CDH13 CDH17 CDH19 CDH23 CDH8 CDHR1 CDIN1 CDK19 CDK6 CDK8 CDKN2B CDON CDRT4 CEBPG CENPN CENPO CEP162
CEP41 CEP44 CERKL CES3 CES4A CFAP92 CHD5 CHMP1B CHRDL1 CHST11 CHTF8 CIMIP6 CISD2 CLASP2 CLCN5 CLEC2D CLEC4D CLLU1-AS1 CLMN CLMP CLOCK CLYBL CMC2 CNNM1 CNOT6
CNTN1 COL12A1 COL23A1 COLGALT2 COMMD10 COMMD6 COPS2 COQ5 CORO2A COX19 CPAMD8 CPD CPLANE1 CPNE1 CPPED1 CPTP CRABP1 CREB1 CREB3L2 CREBRF CREBZF CREM CRISPLD2 CRMP1 CSNK1A1
CSNK1A1L CSNK1G1 CSRNP3 CTAGE1 CTDSPL CTPS2 CTSC CTSE CTSO CTXN2 CUX2 CXCL9 CYB5D2 CYB5R3 CYLC2 CYP1B1 CYP20A1 CYP2B6 CYP2U1 CYP4F11 CYRIA CYTH2 DCAF12L1 DCAF7 DCC
DCLK1 DCP2 DCTN5 DCUN1D3 DDAH1 DDHD1 DDN DDX17 DEDD2 DENND11 DENND1A DENND3 DESI1 DESI2 DGAT1 DHRSX DHX36 DIP2A DIP2B DIPK2A DIRAS2 DISC1 DLG1 DLG2 DMRT2
DNAJA2 DNAJB5 DNAJC3 DNAJC8 DOCK2 DOCK8-AS1 DOK6 DPH2 DPH3 DPP3 DPP6 DPY19L2 DRD1 DSG3 DTNA DTX4 DUSP2 DUSP3 DYNLT3 DYNLT5 DZIP1L EBLN2 ECM2 EDARADD EDEM3
EDNRA EEIG1 EFCAB14 EGLN1 EIF2S1 EIF2S3 ELAVL3 ELFN2 ELK4 ELOVL2 EML4 EML6 ENAH ENTREP2 EPB41L1 EPB41L4A EPG5 EPHA4 EPHB2 EPM2AIP1 ERAP1 ERBB4 ERC2 ERLN ERVFRD-1
ERVV-2 ESCO1 ESM1 ESYT3 ETS2 ETV5 FAF2 FAM120A FAM120C FAM135B FAM161B FAM174A FAM177B FAM180B FAM199X FAM216B FAM219B FAM221A FAM241A FAM43A FAM43B FAM78A FASTKD2 FAT2 FAXC
FBN1 FBN2 FBN3 FBXL2 FBXO32 FBXO34 FBXO36 FBXO5 FBXW11 FBXW2 FBXW5 FCGR2A FCGR2C FCRL4 FERMT1 FERRY3 FGD2 FGD4 FGF17 FGF2 FGF20 FGF23 FGFBP2 FGFR3 FHIP1A
FKBP4 FKBP7 FKTN FLNA FLRT2 FLVCR1 FMN1 FMN2 FMOD FNDC3B FOXA1 FOXF2 FOXI2 FOXK1 FOXL1 FOXP2 FOXP3 FOXRED2 FOXS1 FPR3 FREM1 FRYL FXR1 FXYD5 G3BP1
G6PC1 GAB2 GABRA4 GABRA6 GALNT2 GAS7 GATA1 GATC GBA3 GBP1 GBP3 GCGR GCK GCNT1 GDA GDNF GFI1B GGA2 GIPC3 GJA5 GK5 GLCE GLIPR1 GLRA2 GLRA4
GLRX5 GMEB2 GMFB GMFG GNA13 GNAT1 GNB3 GOLGA6C GORASP2 GOT2 GPC6 GPD2 GPNMB GPR180 GPR62 GPX3 GPX8 GREB1 GREM1 GRIA4 GRIK3 GRIN3A GRM5 GRPR GSK3B
GSPT1 GSS GTF2H5 GTPBP10 H1-0 H3-3B HAPLN4 HAS3 HAUS6 HEMK1 HEXA HHLA1 HIC1 HINT3 HIPK2 HLA-DMA HLA-DPB1 HM13 HMGCS1 HMGN1 HNRNPUL2 HOMEZ HOOK1 HOXB13 HOXB9
HPS3 HPSE HR HROB HSD17B11 HSPD1 HYCC2 ICA1L ICOS IDH3A IFI44L IGF2 IGF2BP1 IGLL5 IK IKBIP IKZF1 IL16 IL1A IL20RA IL22RA2 IL25 IL33R IL6ST ILDR2
IMPACT INHBE INKA2 INO80D INO80E INPP5A INSM1 IPMK IPO5 IPO8 IPPK IQCE IQCJ IRAK3 IRGQ ITGA2 ITGA4 ITGA6 ITGB3 ITGB8 ITIH6 ITK ITPR2 IYD JADE2
JAK1 JAM3 JCAD JPH1 KALRN KANK4 KAT2B KBTBD12 KBTBD13 KCMF1 KCNA7 KCNAB1 KCNC1 KCNIP1 KCNJ16 KCNJ9 KCNK3 KCNK6 KCNMA1 KCNQ3 KCNS1 KCNV1 KCTD1 KCTD12 KCTD9
KDELR2 KDM5A KDM5C KDM6A KHDC4 KIAA0040 KIAA0232 KIAA0513 KIAA0930 KIF2A KIF3C KIF5C KIF9 KLF12 KLF13 KLHDC10 KLHL12 KLHL13 KLHL28 KLHL29 KLHL31 KLHL42 KLHL5 KLHL8 KLHL9
KLK3 KLRG1 KNSTRN KPNA4 KRT33B KRT71 KRTAP10-11 KRTAP24-1 KRTAP4-2 KRTAP9-9 KSR1 KSR2 KY LACC1 LACTB2 LARGE1 LAS1L LASP1 LCORL LDAH LEP LEPROT LGALSL LGR6 LHFPL2
LHFPL3 LHX6 LILRA6 LIMD1 LIMS1 LIMS2 LINC01465 LINC02693 LINC02902 LIPH LIPM LMAN1 LMCD1 LMO4 LMX1A LNX1 LPAR1 LPAR4 LPGAT1 LPP LRATD2 LRIG1 LRP2BP LRP8 LRRC1
LRRC20 LRRC46 LRRC8A LRRIQ3 LRRTM4 LRTOMT LUZP1 LUZP2 LYRM2 MAL MAL2 MAML3 MAMSTR MAP3K1 MAP6 MAP7D3 MAPK11 MARCKS MASP1 MB21D2 MBD4 MBNL2 MBNL3 MBTD1 MCF2L2
MCFD2 MCHR2 MCUR1 MDFI MDM2 MED17 MEIS1 MEOX2 METTL6 METTL8 MEX3B MEX3C MFAP5 MFRP MGAM MGAT1 MICAL3 MICALL1 MIS12 MKLN1 MLPH MME MMP11 MMP16 MOB3A
MOB3B MOCS1 MON1B MPC1 MPIG6B MPP2 MPPED2 MPV17 MPZ MRFAP1 MRO MRPL19 MRPL43 MRPL45 MRPS14 MRPS16 MRRF MS4A1 MS4A10 MS4A6A MSL3 MSR1 MT1F MTCH1 MTF1
MTFR1L MTHFD2L MTSS1 MTX3 MUC13 MUC17 MUC22 MVB12B MXD1 MXI1 MXRA8 MYLK3 MYO10 MYO7A MYO9B MYOF MYOM3 NAA11 NAA38 NAGS NAIP NALCN NALF1 NAMPT NANP
NAPB NAV2 NAV3 NBL1 NCAN NCLN NCOA7 NCSTN NDOR1 NDP NDUFAF7 NDUFS1 NEDD9 NEURL1B NEUROD4 NF2 NFIA NFKBIB NFS1 NGFR NHLH2 NIPAL4 NKAIN1 NKTR NKX2-1
NKX3-1 NLK NME4 NME8 NMNAT2 NOL9 NPAS1 NPAS3 NPTX2 NPTXR NR2E3 NRAS NRIP1 NRP1 NSFL1C NSRP1 NT5DC1 NTN1 NTRK2 NUAK1 NUFIP2 NUMA1 NUMBL NUP210 NWD1
NXPH2 OAS2 OCRL ODF2L OLFM1 OLFML2A OMD OOSP2 OPN5 OR2H1 ORAI2 ORMDL1 OSBPL10 OSBPL7 OTUB2 OTUD3 OTULIN P2RX1 P3H1 PA2G4 PADI1 PADI2 PAG1 PAIP1 PAK1
PAK2 PALD1 PALM PAN3 PANK3 PAPPA PAPSS2 PARD6G PARM1 PARP11 PARP15 PATL1 PATZ1 PAX3 PAX8 PCBP2 PCGF5 PCNX2 PCOLCE2 PCTP PCYOX1 PCYOX1L PCYT1B PDAP1 PDE4D
PDGFD PDK3 PDLIM2 PDPR PDS5B PDYN PDZD8 PEAK3 PEBP1 PEG3 PGAP1 PGAP2 PGCKA1 PGM3 PGRMC2 PHF12 PHF19 PHLDA1 PI4K2A PIGF PIGX PIGZ PIK3AP1 PIK3IP1 PIK3R1
PIK3R3 PIP4K2A PITPNM2 PITPNM3 PIWIL1 PLA2G12A PLA2R1 PLAAT2 PLAG1 PLCXD3 PLD1 PLOD1 PLP1 PLPP3 PLXDC1 PLXNA2 PM20D2 PMM1 PMP2 PMPCB POC1B PODNL1 POGZ POLI POLR2D
POLR3B POLR3H POU2F2 POU4F1 PPARGC1A PPARGC1B PPAT PPIE PPIL2 PPM1A PPM1E PPP1R12B PPP1R3B PPP1R3C PPP1R3D PPP2R5D PPP2R5E PPP3CA PRAF2 PRDM1 PRDM10 PRDM15 PRICKLE2 PRKAA1 PRKCA
PRKCE PRKG2 PRKN PRKX PRLR PRMT2 PRMT8 PROC PROS1 PRP4K PRPF40A PRR11 PRR12 PRR20A PRR20B PRR20C PRR20D PRR20E PRR27 PRR9 PRRC1 PRRG1 PRSS23 PRTG PSMD5
PTBP2 PTCD3 PTCH1 PTCH2 PTGER1 PTGR2 PTGS1 PTPN11 PTPRD PTPRN2 PTPRT PUM2 PURB PYGO2 PYROXD1 QRFPR RAB2A RAB35 RAB36 RAB3B RAB8A RAB9B RAD18 RAD23B RADX
RALGAPA2 RALGAPB RALGPS2 RALYL RAMP2 RANGAP1 RAPGEF6 RASA1 RASGRP3 RASL12 RASSF2 RAX RBFA RBKS RBM15B RBM20 RBM33 RBM4 RBM8A RBMX RBMXL1 RBMXL2 RCOR1 RDH8 RELL1
REPIN1 REST RFT1 RGMB RGS5 RGS6 RHBDD1 RHOBTB1 RHOBTB2 RHOBTB3 RHOU RILPL2 RIMKLA RIPK2 RIPK4 RMI2 RMP64 RND1 RNF115 RNF125 RNF138 RNF144A RNF149 RNF216 RNF24
RNF4 RNF8 ROBO1 ROBO2 ROR1 ROR2 RORA RPGRIP1L RPH3A RPL13A RPL27A RPL31 RPL41 RPP14 RPRD2 RPS24 RPS6KA6 RPS6KC1 RPTOR RRAGD RRM2 RSPO1 RTL6 RUNX1T1 S100A7A
S1PR2 SACK1H SAMD12 SAMD3 SAMD9 SAP30L SARM1 SAT1 SAV1 SBF2 SBNO1 SCD SCD5 SCFD2 SCMH1 SCML4 SCN11A SCN2A SCN8A SCNN1A SCRIB SCRT1 SEC23B SEC23IP SEC62
SECISBP2L SEH1L SELENOK SEMA3G SEMA4D SEMA4G SEMA5A SEMA6B SENP6 SENP8 SEPTIN3 SEPTIN6 SERBP1 SERF2 SERPINB2 SERPINB9 SESN1 SETBP1 SETD3 SETD5 SETD7 SF3B3 SFMBT1 SFRP5 SH2D4B
SH3BGRL2 SH3BP2 SH3GLB1 SH3RF3 SH3TC2 SHANK2 SHC3 SHE SHISA2 SHISA5 SHISA7 SHISA9 SHMT1 SIAH3 SIDT2 SIGLEC15 SIMC1 SIRAL1 SIRAL2 SIRPB1 SKAP1 SKAP2 SKIDA1 SLAMF6 SLAMF8
SLC10A2 SLC12A8 SLC13A3 SLC13A4 SLC13A5 SLC16A12 SLC16A6 SLC17A1 SLC17A7 SLC17A8 SLC22A10 SLC22A15 SLC22A3 SLC24A2 SLC25A23 SLC25A36 SLC26A4 SLC26A7 SLC2A1 SLC2A13 SLC35A4 SLC35F2 SLC36A2 SLC37A1 SLC39A2
SLC39A9 SLC41A1 SLC41A2 SLC46A1 SLC46A3 SLC4A8 SLC5A12 SLC5A3 SLC5A5 SLC5A7 SLC6A6 SLC6A7 SLC7A11 SLC9A1 SLC9A8 SLCO2B1 SLFN13 SLMAP SMAD2 SMARCA5 SMARCD1 SMC1A SMC5 SMCHD1 SMIM12
SMIM3 SMIM7 SMPDL3B SNED1 SNRNP25 SNTB1 SNX29 SNX30 SOCS5 SORBS1 SOST SOWAHD SOX18 SOX6 SP100 SPACA4 SPATA31D3 SPATA31D4 SPATA6L SPEN SPICE1 SPIN4 SPPL3 SPRY3 SPTBN1
SPTLC2 SRFBP1 SRGAP1 SRGAP3 SRPK3 SSX2IP ST18 ST3GAL6 ST7L ST8SIA1 ST8SIA3 STAMBP STAT1 STIM1 STK17A STK38 STK38L STMN1 STOM STPG2 STRA6 STRADA STRIP2 STX17 STX1A
STX7 STXBP5 SUB1 SUMO3 SUPT7L SURF6 SVOP SYN2 SYNGR3 SYNJ2 SYNM SYNPO2 SYT1 SYT14 SYT9 TACSTD2 TADA3 TAF11 TAF4B TAF5 TAOK1 TAPBPL TAPT1 TARS3 TAT
TATDN2 TBC1D23 TBC1D2B TCF12 TCF21 TCF4 TCOF1 TCP10L2 TCTN2 TEAD2 TECPR2 TENM1 TENT4A TENT5A TESMIN TET2 TET3 TEX2 TFAP2B TFB1M TFF3 TFPI TGDS TGM4 THAP3
THBD THSD7A THY1 TIGAR TIGD6 TIPARP TKTL1 TLCD3B TLR4 TLR6 TM4SF1 TMBIM6 TMC5 TMC8 TMCC1 TMCC3 TMEM115 TMEM117 TMEM127 TMEM132B TMEM144 TMEM151B TMEM167A TMEM174 TMEM185B
TMEM200B TMEM207 TMEM212 TMEM223 TMEM231 TMEM242 TMEM245 TMEM250 TMEM254 TMEM258 TMEM26 TMEM263 TMEM266 TMEM268 TMEM47 TMEM50A TMEM63A TMEM64 TMEM74 TMEM97 TMOD1 TMPRSS11BNL TMPRSS13 TMTC1 TMTC3
TNC TNFRSF10B TNFSF10 TNFSF14 TNFSF15 TNIP3 TNKS TNN TNRC6C TNS1 TOMM40 TOMM5 TP53 TP53INP1 TP53INP2 TP53RK TP73 TPCN2 TPM3 TPP1 TPRG1L TRA2A TRAK1 TRERF1 TRIM13
TRIM44 TRIM66 TRIM67 TRIM7 TRIP11 TRIP13 TRMT6 TROAP TRPC3 TRPM7 TRPS1 TSHZ2 TSNAX TSPAN11 TSPAN31 TSPYL6 TTC23L TTC3 TUBG2 TUSC3 TVP23C-CDRT4 TXK TXNL1 UBA6 UBE2W
UBE2Z UBR7 UBTF UBXN10 UBXN2B UCHL5 UFSP2 UMODL1 UMPS UNC13A UNC5C UNC5D UNC80 UROC1 USF3 USH2A USP32 USP34 USP46 USP6 UTP25 UVRAG VAMP7 VAMP8 VASH2
VAX1 VCL VEPH1 VGLL3 VIPR2 VMA21 VOPP1 VPS13D VPS36 VXN WASHC2A WBP1L WDR20 WDR26 WDR3 WDR36 WDR44 WDR55 WDR82 WFDC1 WFDC13 WIPF2 WNT5A WWC3 XAF1
XAGE5 XRCC2 XYLT1 YDJC YIPF6 YME1L1 YTHDF3 ZBTB10 ZBTB33 ZBTB34 ZBTB38 ZBTB43 ZBTB47 ZBTB7A ZBTB8A ZC3H6 ZC3HAV1 ZCCHC8 ZDHHC20 ZDHHC21 ZDHHC3 ZEB2 ZFHX2 ZFY ZFYVE9
ZIC1 ZIC5 ZMIZ1 ZMYM3 ZNF189 ZNF197 ZNF276 ZNF28 ZNF317 ZNF37A ZNF395 ZNF396 ZNF468 ZNF473 ZNF480 ZNF488 ZNF490 ZNF493 ZNF510 ZNF516 ZNF518A ZNF536 ZNF547 ZNF552 ZNF557
ZNF562 ZNF585A ZNF600 ZNF614 ZNF618 ZNF626 ZNF660 ZNF684 ZNF689 ZNF70 ZNF761 ZNF764 ZNF765 ZNF780B ZNF792 ZNF800 ZNF813 ZNF814 ZNF816 ZNF823 ZNF829 ZNF850 ZNF865 ZNF879 ZNF90
ZP4 ZRANB2 ZSCAN22 ZSWIM5 ZSWIM6
